Structure: triceps brachii
Species: Mus musculus
Database: Alliance of Genome Resources curated wild-type expression
Identifier: EMAPA:19111
Parent terms: is a upper arm muscle
Aspect: anatomical structure

Genes expressed here (14):
- Myh4 (myosin, heavy polypeptide 4, skeletal muscle): (TS28, immunohistochemistry) PMID:29758057
- Pitx2 (paired-like homeodomain transcription factor 2): (TS28, knock-in reporter) PMID:17166778
- Myh2 (myosin, heavy polypeptide 2, skeletal muscle, adult): (TS28, immunohistochemistry) PMID:29758057
- Myh1 (myosin, heavy polypeptide 1, skeletal muscle, adult): (TS28, immunohistochemistry) PMID:29758057
- Hbs1l (Hbs1-like (S. cerevisiae)): (TS28, western) PMID:30707697
- Pelo (pelota mRNA surveillance and ribosome rescue factor): (TS28, western) PMID:30707697
- Ca3 (carbonic anhydrase 3): (TS24, RNA in situ) PMID:22972626
- Tmem14c (transmembrane protein 14C): (TS23, RNA in situ) PMID:21267068
- Mstn (myostatin): (TS28, northern) PMID:9139826
- Ckm (creatine kinase, muscle): (TS24, RNA in situ) PMID:22972626
- Pygm (muscle glycogen phosphorylase): (TS23, RNA in situ) PMID:21267068
- Ankk1 (ankyrin repeat and kinase domain containing 1): (TS28, immunohistochemistry) PMID:29758057
- Csrp3 (cysteine and glycine-rich protein 3): (TS24, RNA in situ) PMID:22972626
- Ttn (titin): (TS28, western) PMID:32900999
